microRNA set: synaptic cleft (GO:0043083)
Species: Homo sapiens
Database: miEAA, GO Annotations indirect mature

microRNAs (67):
hsa-miR-1237-3p, hsa-miR-1238-5p, hsa-miR-1248, hsa-miR-1255a, hsa-miR-1255b-5p, hsa-miR-1304-3p, hsa-miR-1470, hsa-miR-186-5p, hsa-miR-1908-5p, hsa-miR-199a-3p, hsa-miR-199a-5p, hsa-miR-204-5p, hsa-miR-211-5p, hsa-miR-2113, hsa-miR-2276-5p, hsa-miR-3183, hsa-miR-331-3p, hsa-miR-335-5p, hsa-miR-3659, hsa-miR-3667-3p, hsa-miR-4287, hsa-miR-4469, hsa-miR-4641, hsa-miR-4658, hsa-miR-4659a-3p,
hsa-miR-4659b-3p, hsa-miR-4667-3p, hsa-miR-4685-3p, hsa-miR-4691-5p, hsa-miR-4713-5p, hsa-miR-4723-3p, hsa-miR-4758-5p, hsa-miR-4768-5p, hsa-miR-4802-3p, hsa-miR-500a-5p, hsa-miR-5010-3p, hsa-miR-526b-5p, hsa-miR-5586-5p, hsa-miR-574-5p, hsa-miR-629-3p, hsa-miR-642a-5p, hsa-miR-648, hsa-miR-6512-3p, hsa-miR-652-5p, hsa-miR-6720-5p, hsa-miR-6741-3p, hsa-miR-6744-5p, hsa-miR-6749-3p, hsa-miR-6769b-3p, hsa-miR-6790-5p,
hsa-miR-6792-3p, hsa-miR-6809-3p, hsa-miR-6817-3p, hsa-miR-6832-3p, hsa-miR-6833-3p, hsa-miR-6835-3p, hsa-miR-6845-3p, hsa-miR-6849-3p, hsa-miR-6867-3p, hsa-miR-6868-3p, hsa-miR-6873-3p, hsa-miR-6875-3p, hsa-miR-6892-3p, hsa-miR-7110-3p, hsa-miR-7113-3p, hsa-miR-758-3p, hsa-miR-96-5p
